# cervical cancer

Organism: Homo sapiens
Source: Enrichr library DisGeNET
Set type: genes associated with a disease
Resource: https://www.disgenet.org

Genes (964):
RAB40B, SNORD14D, STAT5B, NOL4, SOX2, DNMT3L, SQSTM1, KLF4, PTEN, POU4F1, TRIM3, STAT3, LGALS3, RASSF2, LGR5, LETMD1, BHLHE22, AKR1B1, IL12A, CCDC54, ATM, MEG3, RBBP4, SDHA, WNT11,
ATXN1, BCL2A1, KMT2E, PPP2R1B, TNFRSF10B, KRT17, NHERF1, CHFR, PLAA, CASP8, TNF, UBE2N, STK11, SOCS1, ALPP, CFLAR, EPO, PCNA, EVL, CLU, PTGES, PIK3CD, SIRT7, MMP7, NFKBIA,
NT5E, TGFA, SPINT2, ZIC2, MIR150, RAD52, UBE3A, RTRAF, ZNF268, CDC20, MIR203A, MIR374C, RIPK3, SGSM3, RASSF1, SCGB2A2, PDAP1, CREB3, MRC1, SFRP1, FANCC, IL13, CDKN3, ADCY9, FHL2,
HLA-DQA1, EGF, DNMT1, TGFB1, WIF1, UBE2C, CFTR, NUP214, SOX1, KRAS, EXOC1, MIR335, IL1A, LNPEP, FSHR, ILF2, SLC9A1, FHIT, ARID1A, ITK, API5, ZEB2, BID, MIR29A, IL1RN,
SLC22A3, SEMA4A, KRT14, TLR9, HLA-A, CPVL, STIM1, NR1I2, SHBG, ARHGAP24, NSMCE2, TMC6, C1QBP, HSPB2, ENOX2, NELFE, SOX9, MIR494, SERPINF1, SLC22A1, HSPB1, CTSS, MTR, ENG, COASY,
MIR29B2, RUBCNL, GEMIN2, BIRC5, SHARPIN, ATF3, TACC3, HGFAC, SIPA1, NQO1, SOX4, TCHP, HCN1, CYBA, PKM, BARD1, PRKDC, AKAP4, GGH, LILRB1, S100A8, HECW2, TNFAIP8, HSP90B1, BRCA1,
PIAS3, DCAF6, HSPB3, PINX1, PIK3CG, PDXP, UTF1, MIR424, MDM2, UCA1, ICAM1, ACE, DAB2, ATP12A, HGF, HSP90AA1, MIR107, IFNB1, CHI3L1, HIGD1AP1, SULT1A1, BBC3, YY1, PEG3, RSU1P2,
EPHX1, CEBPA, SYTL2, CCR5, NUP62, SERPINE1, PRSS55, ATN1, SNORD35B, FZD4, MIR187, WNT2, CASP14, CADM1, CCR2, RIGI, ACACB, TAPBP, SERPINB4, MIR21, IMP3, TRIM59, LOX, AMHR2, DHDH,
CA9, TNKS2, HOTAIR, PSG2, PSG10P, SLC25A26, ICAM3, MIR210, KLF6, SH3PXD2A, SLC3A2, MIR22, AKR1C3, TMC8, EZR, MET, WNT2B, IFNG, CDK2, MAGT1, APEX1, CCN2, CLPTM1L, DNMT3B, KHDRBS1,
NANOG, TFDP2, CD80, NFKB1, MMP9, GADD45A, BRI3BP, MFAP1, LHFPL4, MIR211, MIR27B, ADM, AGK, SRSF2, MSI1, EIF3F, UGT8, BDP1, LZTR1, LTA, IL15, MT-CO1, STAT5A, CXCL10, COPS6,
MDK, DOC2B, CYP2D6, PMEL, MUC1, RNASEL, HTC2, F2RL1, SMAD4, GSTP1, MAPK3, TP53BP1, IL2, PAK3, PRRT2, MIR944, LGALS1, S100A4, MDC1, DKK1, GJB1, BRAF, LPAR3, FOLH1B, JAK3,
UBE2B, GORASP1, TERC, CTLA4, MIR17HG, EEF1B2P2, FKBP14, PPARG, DLL4, SPP1, MSMB, SPARC, LYPD4, IL1B, NBPF1, MAPK8IP2, RAD51, AQP1, RECQL4, ERCC4, NPM1, TKTL1, CCNB1, MIR145, DNLZ,
MIR196A1, MCM10, MCM2, WNK1, GIPC1, PARP1, TNFSF14, TMPOP2, TAFAZZIN, THBD, HSD17B13, ATIC, LINC01194, PSMB8, ROBO3, PIN1, RIMS2, MIR20B, MYOD1, MTDH, MIR155, MIR19B1, CIP2A, TFRC, NOP53,
MMP15, MIR1246, TFPI, HS3ST2, AURKA, TP53, HBEGF, TP73, IAPP, MEN1, MIR605, LINC01193, CST6, SETD2, MTG1, OCTN3, CHL1, PCDH10, SUGP1, MIR124-1, WNT7A, LOC105369230, STAT6, TLR4, CCR6,
MIR195, MCM4, CEBPD, SOCS3, WWOX, SNORD14C, RARA, NOTCH2, FANCL, AGT, MMP2, GSN, JAK2, EGFR, IRF1, FOLR1, ABCF2, HMGA1, URGCP, TNFAIP2, TIMELESS, ALB, RELA, CYLD, RBL1,
VDAC1, TKT, IL12B, FLG, NOL7, CALM2, SEM1, GSTK1, CDC42, NDC80, MZF1, MT-CO2, ELF1, PAX8-AS1, MIR126, PRKAA1, ATP4A, EZH2, KMT2B, SIX1, MIR106A, AKT1, MIR17, SCAF11, MMP3,
SLC46A2, HMBOX1, MPO, FOXO1, ZNF350, AMOTL1, MAPK1, ERBB4, OGDHL, LPIN1, DKK3, PVT1, PDLIM4, ZFHX3, MT-ND4, EIF4G2, HLA-DPB2, VTRNA2-1, ERBB2, ST6GAL1, ZFP36, CTAG1B, FOLH1, BAG1, NES,
NTRK1, KRT20, BMP7, SLC11A1, HOXA1, HLA-B, MGMT, TIMP3, CEACAM3, POU2F2, AGO2, SALL3, VPS53, FANCF, TAP1, ILK, HLA-DQB1, TNFSF10, HRAS, GABPA, GNAO1, MCL1, HLA-C, PML, CYP2E1,
E2F1, GINS1, MIR2861, SIRT1, APRT, ANXA5, SLCO6A1, LAMB3, MIR372, SDC1, CRYZ, DAP, NHERF2, GSTM1, CYP1A1, NR1H2, FRZB, STS, SLC6A8, TIMM8A, PTCH1, SEMA6A, VPS11, ID1, CCEPR,
IGF2, SMN2, MTOR, MIR143, MIR29B1, ST3GAL3, GALNT7, CTAG1A, MIR214, SNHG12, HLA-DPB1, AR, IL27, OGG1, PTN, SPAG5, AKTIP, CKB, MIR137, AJUBA, HOXC8, NPC1, MIR125A, NPTX1, KIN,
DIABLO, HSPA4, TSC1, UHRF1, ABCB1, SPHK1, RRM2, VEGFA, MIR31, NDRG2, NACC1, CD82, PTPN11, KTWS, CDH1, REV3L, MIR378A, TNFSF9, NFE2L2, MIR23B, MIR146A, SYCP2, SLC12A9, MIR506, SMN1,
RPAIN, PRDM14, PTGS1, ZBTB7A, MYDGF, IGFBP3, MIR182, PEBP1, BCL10, PLAC1, SPZ1, BIRC3, TIMP2, CD46, IL16, MIR34B, TRBV20OR9-2, KITLG, PTPA, CYP19A1, PLAT, PRKCD, CANX, GSTT1, NUCLEOLIN,
RENBP, MIR1297, TUSC8, FUNDC1, BRF2, CCNA1, CFDP1, TNFRSF10D, STOM, MIR497, PPP1R13L, ZMYND10, CDH13, TYMP, JUN, CXCL8, AKIP1, DDIT3, MIR183, ANG, TCOF1, MAML1, EGR1, SMAD2, PDLIM7,
CRH, ALPI, MIR100, CEACAM5, IFNA17, RP9, IL6, FN1, ESR1, DHCR24, SRY, SMAD1, RALA, MICB, MIR142, ST7L, CCL2, TCL1A, CLSPN, CDC45, LMX1A, HOXB7, MAP2K4, ZMAT3, IER3,
AKR1B10, TRIM28, BSG, TIPARP, DEK, PLAU, IL17F, TWIST2, MICA, COMMD3-BMI1, XPNPEP2, ERN1, CDH17, SUZ12, TET2, PABPC4, IRF3, ATP6AP1, PYCARD, SCN1A, MIR346, ETV4, VCP, CASP1, EIF4E,
SIRT2, ERCC1, LIAT1, PIWIL4, CTNNB1, MTRR, CDK4, CSF1, CTSL, CSRP1, FABP5, COL11A2, UBR4, CDKN1B, SH2B1, SLIT2, MALAT1, FGF2, BCL2, SLC52A1, VTCN1, SIAH1, CALM3, CDK16, PIK3CA,
DCK, BMI1, NOTCH1, PGR, CAV1, APOBEC3B, HLA-DQB2, RPS12, MIR501, SLC12A6, STOML2, RARB, RBM45, SLC1A5, THBS2, HDGF, GDF15, MIR337, VCAN, TENT4A, CYP1B1, DHRS11, TLR2, PSMD2, TKTL2,
PIK3CB, HLA-DOA, FOXM1, LAPTM4B, IL24, BDNF, SP1, FGFR2, MLH1, MIR200A, CISH, MAFIP, TMPRSS13, THBS1, MAP2K7, UBE2K, CDKN1A, SOX17, NDUFS6, MARK2, BRF1, FAS, RUNX3, CDKN2A, BECN1,
GSDMB, STIL, ETS1, SNORD14E, BLCAP, PAX8, HILPDA, FGFR3, GEMIN4, MIR149, PRDX2, TAFA4, MAPK8, RBMX2, HLA-G, UBE2S, CD1D, TNFRSF10C, SGK2, CRISP2, CD44, AMH, RAB5A, CD47, PTTG1,
UBB, SFRP2, MIR19A, LMLN, GTF2H1, YIPF5, B3GNT3, NNT-AS1, FOSL1, TRIP10, RAC1, MIR135B, ABCG2, CASP7, CD28, PSMD4, EBI3, MIR505, ANXA2, MAL, USP22, EFNA2, KPNB1, KLF1, GAS5,
CASP3, BANF1, IL18, BAK1, CALM1, MIR196B, SESN2, NDUFA13, AKR1C1, PIWIL2, TGFBR1, WNT5A, KMT2D, MMRN1, FOXO4, POU5F1, ALDH1A1, IL23A, PPARA, ST20, SBF1, SPA17, MIR27A, CALR, PLAAT4,
XRCC1, SLC12A4, PLXNB1, DNMT3A, IL10, MIR20A, OR2AG1, RIPK4, MVP, TSG101, PTGS2, B4GALT3, PPBP, STMN1, MIR205, CD276, METTL9, CCAT1, SPAG9, LAMP3, MTHFR, TFPI2, TAP2, IER5, RNF26,
DCTN4, CUL5, HES1, CD34, PRDM1, TPM3, HDAC6, PAX1, VHLL, TBC1D9, KRT19, LBX1, ZNF671, MIR26A1, MIR130A, CNKSR1, STK39, SFRP5, KLF5, RBP4, RXFP3, HOXD9, HIF1A, MMP14, MCM7,
IL17D, TMCC1, SCLC1, HAVCR2, SEC14L2, CCL20, PSG8, KEAP1, EFEMP1, MIR106B, SYT1, USO1, CASP9, SLN, HOXC10, ANGPT1, PRDX3, MSN, GAPDH, RUVBL1, EPHB2, CAT, CALCR, MST1, IL4R,
FRAT1, PTGER4, DDT, HLTF, FANCA, FASLG, LTO1, SLC12A5, IGF1, GLI3, STC1, HSD17B7, HPGDS, CA11, ROS1, VEGFC, CARD8, SYCP3, IGF1R, XIAP, TSC22D1, ZNF582, GNE, POU2F1, NSD2,
GSTM3, HLA-DRB1, VIM, CMPK1, CRNDE, LGALS7, HIGD1A, CEACAM7, MSX1, CD83, REG3A, PPM1D, MMP1, MMUT, ACTA1, TBL1XR1, MYC, NOTCH3, ST3GAL4, TERT, BAX, TP63, SSRP1, IBSP, PSMB9,
FLNB, DICER1, NXF1, F3, ABCC4, EPHB4, NEUROD1, MIR590, COMT, LATS1, PGRMC1, ELOF1, NPAT, OCLN, TACSTD2, ATR, DAPK1, MIR34A, IL17A, FOXP3, PSG5, PRDM5, MIR124-2, LCN2, CXCR4,
CD53, RRM2B, LGMN, KLK8, MBL2, KL, SRXN1, S100A9, PLG, CCND1, MIR375, HIC1, ITGA5, GLI1, ITGAV, IL4, HK2, FGF13, ATF1, CIB1, TFAP2A, CMPK2, NME1, TRIM29, POU2F3,
AURKC, XRCC6, LGALS7B, ITPKC, SOAT1, NAT2, GLB1, CA12, BIRC2, MYBL2, MIR342, LPAR2, MIR10A, CHEK1
